# actin polymerization or depolymerization

Organism: Danio rerio
Source: ZFIN single-gene phenotypes, by affected structure or process
Aspect: biological process

Assembly or disassembly of actin filaments by the addition or removal of actin monomers from a filament.

Genes whose perturbation gives this phenotype (3):
- bcl2l16 (BCL2 like 16): (process quality) WT + MO1-bcl2l16 + MO4-tp53 ZDB-PUB-130903-36
- cfl1 (cofilin 1): (process quality) AB/TU + MO2-cfl1 ZDB-PUB-110110-17
- mcu (mitochondrial calcium uniporter): (process quality) WT + MO1-mcu ZDB-PUB-130903-36

Further genes annotated to more specific terms (2):
actc1a, ptenb

Identifier: GO:0008154
Parent terms: is a actin filament organization
Child terms with annotated genes: actin filament polymerization (2)
